SATB2 (SATB homeobox 2)
Homo sapiens, ChEA3 tissue library, urinary

Content: genes co-expressed with the factor in samples of this tissue

Co-expressed genes (300):
ZYG11A, WDR17, WDR62, EPHA6, SDE2, HSPA4L, HNRNPU, SASS6, NVL, NAF1, MCM8, SPRTN, PPM1E, CACNB4, LINC02693, ST7L, RPS6KB1, ZNF346, SF3B3, AC007040.11, SLC35F1, GTF2H2, PAX3, TICRR, DPYSL5,
CAND2, SMC1A, RBBP5, POLR3A, LRRC37A9P, ZSCAN12, SGO1, ZKSCAN8P1, PFAS, MED12L, SYCP2L, ESPL1, LSM11, GPR63, CNOT10, DDX19A, EDRF1, LONRF2, TSSK3, NUP155, OSBPL6, DHX57, FANCD2, MPHOSPH9, SYP,
DBF4B, ZSCAN20, FOXG1, FOXK2, CHRNA5, GID4, BSN, ZDBF2, POPDC1, FAXC, AUNIP, FAM216A, IQCC, IRS4, LIN9, FNBP1P1, STXBP5L, GREB1L, FRMPD3, SLITRK5, RP6-24A23.6, PRORSD1P, C19orf47, NCR3LG1, LRRC34,
RBM15, PLD6, GINS4, SPEN, IGF2BP1, RP5-862P8.2, TRIM65, TMEM108, SP9, CCDC138, CCDC150, TAF5L, DFFB, TIPIN, TTF2, MSH4, SIMC1, EXOC8, CCSAP, CWF19L1, HNRNPA1P35, RPL7L1, DNAJC6, EXOSC2, L3MBTL2,
EXO1, PRKAA2, MCM10, MAP3K15, PAXIP1, SHQ1, DFFA, POLN, C5orf34, NEK4, PTBP2, R3HDM1, MMS22L, FAF1, CENPL, PM20D2, ZRANB3, POLQ, IFT56, BLM, KIF18B, ARIH2, AKT3, FAM184A, POU4F1,
ZCCHC4, LRRC58, DPF1, ZNF620, THAP9, NPTX1, WDR76, ZNF215, ZNF530, KPNA6, MDC1, CCDC28A-AS1, PCSK6, EMC3-AS1, BRIP1, KIF1B, KCNC1, SLIT2, TEX15, TTC5, E2F2, XPO1, HELLS, PDCD6IPP2, INTS7,
OAZ3, BCOR, TSACC, MTR, CLSPN, FOXRED2, NIM1K, MTBP, AARS2, SLC25A19, ATL2, NAA15, XRCC2, PAX6, PTCD2, AMD1, GALNT13, TTLL7, NEPNP, GIGYF2, SCLY, GSTCD, NUP43, AKR7A2P1, CLCN3P1,
TUBGCP4, LIN54, ESCO2, TADA2A, GRID1, FOXP2, GALNT16, SMOC1, METTL6, BRCA1, NUP210L, AIRIM, BRCC3P1, RBM26, RAD18, BRI3BP, GTF2H2C, GAPVD1, KCNG3, HAUS3, KLHL8, PEX5L, AC156455.2, AGO1, ANKRD40,
POLR2D, SLC68A1, MTHFD1, SLAIN1, GPATCH11, RRH, SRSF10, TRIM9, SLC16A6P1, VDAC1P13, UMPS, TARDBP, AC010886.2, IPO9, SLC35B4, CCDC18, SLC30A10, DCAF4L1, NCAPD3, CEP135, DGCR8, PHLPP2, NOL4, SCML2, SUZ12,
TARS2, SLX4, CCL16, EXOSC10, CICP16, AC136289.1, MPI, IRGM, GTF2IP12, TMEM209, HAUS5, MTARC1, PNLIPRP1, UBIAD1, MARCKSL1P2, TXLNA, ADAT2, NDST4, PHKG2, VENTX, STEEP1, GTPBP3, INPP5B, KCNQ5, XYLB,
ADCY10, TLK2, CEP85, MEIOC, GLRA2, ZNF829, RP11-681L4.2, RAD51C, GOLGA8K, ARHGEF39, KHDC4, NAA25, SGTB, ATAD3B, SLC25A21, NT5DC3, RNF32, DLX1, ZNF483, AFG2A, ZNF678, ENTREP3, DENND6A, PLEKHM3, RAD54L2,
ZNF969P, AL365181.1, RP11-296E7.1, MDS2, RPS6KL1, CCDC158, C16orf95, SCLT1, SGO2, TOP3A, SEMA4F, DLX2, DESI1, PVALEF, ZNF142, COCH, PUS1, PDE12, ZNF280C, IGLVIVOR22-1, SLC16A10, LYSMD1, USP37, RP11-234A1.1, ZBTB18
